ventromedial nucleus
Mus musculus, Enrichr library Allen Brain Atlas

Set type: genes expressed above or below the brain average in a brain structure
Resource: http://www.brain-map.org/

Up-regulated or higher (301):
Gbe1, Syt6, Osbpl3, Pmch, Grm1, F2r, Fign, Lif, Tfcp2l1, Col2a1, Shc1, Thsd1, Snapc5, Cyp17a1, Ccdc60, Samd5, Oplah, Gast, Plcb4, Plekha7, Fah, Ptpn4, Cenpk, Adarb1, Rnf220,
Col22a1, Iqce, Lrtm2, Gli2, Sat1, Tnfsf13, Rab3c, Cbx4, Zfp423, Sh3kbp1, Ccdc116, Avpi1, Mospd2, Fem1c, Inpp5a, Fras1, Tcf7l2, Ddah1, Slc29a1, Ramp3, Ptpn3, Tmem8b, Grk5, Sema4g, Rab37,
Tpo, Grid2ip, Bmal1, C9ORF142, Rrad, Caprin2, Smpx, Neb, Tln2, Mybph, Frmd4a, Slitrk6, Tektl1, Stard6, C1ORF174, Amotl1, Marco, Zfp804a, Prkcd, Lef1, Col25a1, Haao, Kcnc2, Snx29, Hip1r,
Gnb3, Rpl27, Rgs16, Gpr4, Eml1, Gpr12, Plekhg1, Rasl11a, Nell1, Arhgap28, Adra2b, Neil2, Mgat5b, Aebp1, Mical2, Calb1, Awat2, Cnksr3, Secisbp2l, Adgra1, Nanos1, Adap2, Meox2, Itga2, Nanos3,
Syt9, Tbck, C1ORF95, Tm7sf2, Prox1, St6galnac1, Akr1e1, Agrn, Tnfsf14, Zcchc3, Lgals2, Hsd17b1, Gpat2, Lrrtm2, Tlr9, Fancl, Gdf11, Ppp4r4, Abhd12b, Ddhd1, Zmat4, Dsg4, Itgae, Colec11, Gpr153,
Cdk18, Pde7b, Rims3, Retreg1, Oas2, Irag1, Hycc2, Cdyl, Lig4, Ogg1, Dpys, Hsd17b14, Egr4, Ifnb1, Apobec4, ZNF558, Gpr22, Uros, Rims2, Fgf2, Hrh3, Mrgprd, AKR1C4, AIM1, Coro2a,
Mrps28, Tbc1d25, Rreb1, Pappa2, Dennd2c, Osbpl5, Tshr, Pgpep1l, Wtap, Slc15a5, Ghrl, Trit1, C17ORF74, Kcnj12, Tekt5, Ntng1, Gjc1, Scarb1, Mif4gd, Kcnj2, Or4k5, Lyrm4, Ankrd34c, Zfp579, Cacna1g,
Pdp1, Slc5a9, Foxm1, Chrna4, Cit, Fhdc1, Vgll1, Mttp, Trpm5, Prkch, Angptl2, Glipr2, Flnb, Fbxo48, Gpc1, Zdhhc11, Tgds, Rbm27, Mefv, Zfp341, Lancl3, Gbx2, Septin10, Gtf2ird1, Ybey,
Phlpp1, Adarb2, Maob, Dus4l, Inpp4b, Xylt2, Chaf1b, Efna4, Pakap, Cdc25c, Acsl3, Apbb2, Gngt1, Ccdc134, Agfg1, St3gal4, Anapc7, Lamp2, Crybb3, Entrep1, Ywhaq, Gdpd5, Klf6, Avpr1a, C2ORF88,
Pcdhb3, Tgfb1, Tdrd7, Galnt5, Fam20c, Ly6g6c, Lrrtm1, Troap, Cacna1c, Selenbp1, Gss, Trpm6, Ero1b, Ifi35, Ppp2r5d, Adgrg6, Chst10, Tpd52l1, LHFP, Slc23a2, Cd3d, Socs6, Gabra4, Zdhhc22, Ccdc136,
Timp3, Arsj, Tmem236, Ppard, Trpc3, Pyy, Iah1, Spon1, Vsig8, Reg4, Galnt17, L1cam, Phactr4, Nfatc1, Sptlc2, Sema6a, Sh3d19, Zpbp, Pmvk, Fryl, Rhoc, Esyt2, Stx11, Mmp15, Tnnt1,
Ptpn7, Vangl1, Prr11, Phf20, Tmem163, Myh13, Th, C15ORF26, Rtl3, Nags, Spock3, Far2, Opn3, Creg1, ZNF707, Corin, En1, Shisal1, Hydin, Selp, Zap70, Rora, Cacng4, Cldn14, Clmn,
Mpv17l2

Down-regulated or lower (300):
Ifna4 Ubxn4 Asf1b Btk Me2 Trappc2l Cxcl10 G6pc1 Tle1 Rhod Psmd12 Ift46 Gphb5 Pdpn Pcgf3 Plscr5 Dlgap2 F2rl3 Chst15 Prr16 Snx17 Dpm2 Ccdc63 Best2 Sh3tc1
Pdgfd Pigc Tmem135 Sardh Zg16 Tmt1b Tmem100 ZNF274 Ckap2l Ccl2 Pinx1 Pip Arl5b Dhps Tnk2 Septin6 Ldoc1 Cdx2 Afdn Ntn3 Htr3b Mrps35 C11ORF65 Spo11 Rbp1
Adamts20 Ssbp2 Rbpj Mov10l1 Kifc1 Gsdma Oxa1l Fbxo16 Lrrc55 Hmgcl Crispld1 Ntng2 Bik Or6b1 Srpra Zan Apool Lyzl4 Zmym1 Tm4sf4 Ppp1r14d Etfb Lep Aimp2 Renbp
Syn3 Tmco4 Cep192 Pcdh7 Tmem43 Pan3 Impa2 P2ry10 Pcgf6 Mapre1 Mnd1 CYP4F2 Slc33a1 Ypel5 Krt15 Casp8 Cdkn2b Xtbd1 Ephx1 Lum Vamp7 Zfp672 Inhbc Trdn Upk1b
C1ORF228 Cep350 Dcaf4 Panx3 Mrpl11 Ccdc78 INS Kcne2 Plekhg5 Det1 Ikzf5 Pofut4 Nt5c1a Stard13 Sgpp1 Slc22a5 Hspb1 Mrpl24 Tspan31 Mmp27 Gpx7 Hsd11b2 Tulp4 Gmppa C8ORF58
Tspyl5 Lair1 Irgm1 Prrx1 Dytn Esm1 Cfl2 Svop Rnf213 Ccr8 Ddx3y Lsm2 C18ORF54 Tmem128 Cox17 Pdia4 Eif3k Wdhd1 Cog8 Tpbg Gdf9 Pggt1b Atp10b LOC100129924 Tor1a
Ttpa Sinhcaf Rpusd3 TAS2R40 Ctsh Sfrp1 Eif1ax Mcm2 Ccdc121 Tex101 Pop5 Slc5a7 Pgr Apol8 Onecut2 Slamf6 Igfbp6 Tlr6 Rab34 Hspa14 Slc68a1 Snx11 Alg1 Gab3 Nme8
Pkhd1 Vps26b Ccdc39 Apoc2 Mcrip2 Tmem219 Acat2 Cox16 Phpt1 Mustn1 Nlrp2 Maml3 Ttc16 Dennd3 Lrrc8e Frem1 Wdr27 Dcbld1 Ryr2 Erbb2 Sumo3 Ttn Zfp354a Smg6 C3
Ttll6 Rmnd5b Msgn1 Marchf9 ZNF559-ZNF177 Rspo3 Padi3 Mbnl3 Rag2 Fundc1 Exoc6 Slc7a14 Catsper1 Tmem205 Sla Tpp1 Pfkfb4 Golph3l Acsm3 Brd8 Tex11 Retn KRTAP13-2 Gnpda1 Asphd2
Omd Dpagt1 Islr2 Mmp8 Nufip1 Bmpr1a Rspo2 Psenen Acsm4 Timd4 Vav2 SLC22A25 UGT2B28 Taar2 Vars2 Izumo3 Zdhhc21 Fzd9 Klf11 Nsmce1 Gstm4 Pcdhgb7 Lpar4 Neil3 Bloc1s3
Ppil3 Itfg1 Rassf1 Rrm2b Pipox Cacybp Gpr18 Barx1 Slain2 Gna15 ZNF438 Mc1r Smurf2 Rps19 Mpped2 C8ORF59 Pabpc4 C11ORF49 KIAA1522 Ptafr Socs4 Peli2 Spred2 Tle4 Atmin
Neurl1a Aox1 Kpna1 Nmu Rhoq Dse LOC100652824 Rsad2 Lztfl1 Pthlh Med20 Dhrs7 Rabl3 Tmem101 Gpr87 Dpp3 Lck Ntn1 Zfand2b Rgs1 Fbxo40 Gcnt2 Txnip Htra1 Abhd5
